FOXD4L4 (forkhead box D4 like 4)
Homo sapiens, ChEA3 tissue library, prostate

Content: genes co-expressed with the factor in samples of this tissue

Co-expressed genes (300):
FOXD4, TMEM190, PFKFB1, AP000351.3, GTF2IP3, KRT18P55, RP11-496I2.5, OR8A2P, RP11-121C6.4, EN2, CCDC106, UCP1, HSD17B1P1, PTGER4P2, AK8, DGKQ, PANX3, MAGEA3, PTGER4P3, CSAG3, MATN4, UGT2B29P, SLC25A10, PODXL2, CHRM4,
FAM47C, AC139712.2, CSAG1, CARS1P2, CPNE7, MLLT10P1, USP5, HNRNPL, OR8A1, RBM15B, MAGEA6, AIFM1, PYCR1, GLP2R, RTN3P1, ATP5MF-PTCD1, RP11-707M1.7, MAGEA2B, SETSIP, RP11-9L18.2, MTND2P31, HAGHL, CERS1, CTC-422A18.2, TUBB8P2,
EIF4E1B, ATP5MC1P1, RP11-678B3.1, RP11-93K22.1, CRLF1, RPS2, BUD31P2, RP11-107P7.1, ECH1, RP11-536C10.19, RP11-1348G14.6, RP3-377O6.2, NOS2P2, KRT8P20, TEDC2, CFHR4, ECHS1, RP11-496I2.8, PABPC1P5, EI24P2, RPL30P5, BNIP3P31, PACSIN1, KRT8P27, TAS2R7,
RP11-377H23.1, PPFIA3, KRT18P44, HSFX1, PRR7, HMGN1P16, SLC25A1, PABPC1P2, MOB1AP1, RP11-748L13.7, FECH, AC119403.1, PRDX2, RP11-537H15.4, CFAP95, RPL36P18, RP1-172I22.1, OR4A16, OR6D1P, CCDC78, CTD-2267D19.7, ABCD1, CHCHD2P4, ZKSCAN8P2, RP11-505K1.1,
OR5M10, RP11-760D2.10, RP11-359P18.7, CLPTM1LP1, EIF4EBP2P1, CTHRC1P1, ELOCP30, PDCL3P7, CBS, RPS27P5, RP11-388E23.4, SMARCD2, RP11-392L5.2, CYB5AP4, IFNWP15, OR9G4, HMGB3P12, RP11-342F21.1, RP11-232D9.2, RUVBL1, OR10J1, RP11-463H24.1, DDX49, LYPLA1P1, ZNF646P1,
OR1D4, RP11-448N11.3, CTD-2521M24.10, LL22NC03-123E1.5, EEF1A2, CDY22P, GAMT, OR5H15, HNRNPCL1, RP11-72M10.5, TAS1R2, AC018712.2, RP11-1277H1.3, GAPDHP41, OR2M5, RP11-481E4.1, RP11-286H14.2, GSR, RP11-395M19.1, AC133551.1, MAZ, AC114783.1, CTXN1, HSPA8P13, CTB-88F18.2,
RP11-318K12.1, RP11-814M22.2, AC010153.3, MAGEA2, RPS12P21, KB-1433G4.1, OR9G3P, OR5H14, PIERCE1, SPAG11A, PFKM, RCC1L, CCAR2, PLA2G12AP2, RP11-11N6.1, OR5BR1P, CTD-2244C20.1, OR2T12, RP11-97F8.1, SLC25A11, DDX18P6, OR5M8, CTD-2008P7.6, POLD2, RP11-122C5.2,
SFPQP1, TRIM28, CCDC34P1, IGHV7-34-1, RP11-160N1.8, OR6C65, ABHD17AP9, RP5-967N21.2, WDR88, RP11-68L18.2, OR5M1, RP11-250H24.6, AC008173.1, OR2Z1, PRPS1, MTND1P31, NIPSNAP1, RP11-512N21.1, RP11-719N22.1, PGAM5, LARS2, RP11-313I2.7, PIK3R2, RP4-560B9.6, NMRAL1,
REPIN1, TIMELESS, PHKBP1, FLT1P1, KRT18P50, RAB41, RP11-589F4.2, RP11-321E2.7, CENPUP1, THAP12P8, RP3-388M5.8, TSFM, CTD-2299I21.1, RP11-524L6.3, VPREB1, RP5-1004I9.2, KRT128P, FOXD4L3, CYP2C44, AP1M2, WNT10B, BRME1, PSMA6P3, TMSB10P2, OR4A1P,
TUBB4BP1, KIR2DP1, ERAL1, CYB5D1, ZNF887P, CNN2P7, RAB3A, MTATP6P14, RP11-707M1.1, TPM3P3, RP11-157B13.13, RP11-157B13.3, MAGEA12, SNAPC2, CNTNAP3P1, RP11-787P24.2, NALF2, RP11-483E23.9, EIF4A1, RP11-568J23.7, YIF1B, PAXBP1P1, RP11-552J9.12, SLC34A3, DIRAS1,
FAM106DP, STRA8, PNPO, STK32C, TRAJ33, MRPL24, RP11-344A7.1, RP13-492C18.1, KIR3DL2, AC096664.1, ELOCP13, FAM166AP3, OR56A3, RPS7P2, UQCRHP4, RP11-163I18.2, SAPCD2, RP1-300I2.3, ATP6V0E2, RP11-101E5.7, MS4A5, SLC9B1P4, TAF6L, MTND1P35, RP11-572P18.2,
PCYT2, RP11-219H23.2, NOC2L, RNF225, RP11-338L22.3, DUTP8, RNF224, MPP2, NEK4P2, C2orf69P4, RP11-440D17.6, TTLL12, FANCF, RP11-38O23.3, FDPSP6, MLF2, RP11-1G11.2, ACADS, KATNB1, RPL35AP3, MAGEF1, POLR3GP2, CYCSP49, AMHR2, FXR2
